Memory CD8+ T cell, Undefined, Melanoma
Homo sapiens, CellMarker 2.0

Cell Ontology: CL:0000909
Papers: Single-cell RNA-sequencing analyses identify heterogeneity of CD8+ T cell subpopulations and novel therapy targets in melanoma. Molecular therapy oncolytics 2021 (PMID 33575475)
Tissue: Undefined
Condition: Melanoma

Marker genes (9):
- CCR7 (C-C motif chemokine receptor 7): experiment (PMID 33575475)
- GPR183 (G protein-coupled receptor 183): experiment (PMID 33575475)
- IL7R (interleukin 7 receptor): experiment (PMID 33575475)
- LEF1 (lymphoid enhancer binding factor 1): experiment (PMID 33575475)
- LTB (lymphotoxin beta): experiment (PMID 33575475)
- S100A10 (S100 calcium binding protein A10): experiment (PMID 33575475)
- SATB1 (SATB homeobox 1): experiment (PMID 33575475)
- SELL (selectin L): experiment (PMID 33575475)
- TCF7 (transcription factor 7): experiment (PMID 33575475)
